Set: ankyrin binding
Species: Homo sapiens
Database: Harmonizome dataset GO Molecular Function Annotations 2025
Description: Interacting selectively and non-covalently with ankyrin, a 200 kDa cytoskeletal protein that attaches other cytoskeletal proteins to integral membrane proteins. (Gene Ontology, GO_0030506)
Link: http://amigo.geneontology.org/amigo/term/GO:0030506
Set type: molecular function
Association: gene-molecular function associations from curated gene annotations
Measurement: association by literature curation

Genes (19):
- SLC8A1 (solute carrier family 8 member A1)
- FZR1 (fizzy and cell division cycle 20 related 1)
- RHAG (Rh associated glycoprotein)
- CACNA1D (calcium voltage-gated channel subunit alpha1 D)
- SCN5A (sodium voltage-gated channel alpha subunit 5)
- KCNJ11 (potassium inwardly rectifying channel subfamily J member 11)
- PTPRC (protein tyrosine phosphatase receptor type C)
- NRCAM (neuronal cell adhesion molecule)
- SPTB (spectrin beta, erythrocytic)
- OBSCN (obscurin, cytoskeletal calmodulin and titin-interacting RhoGEF)
- RHBG (Rh family B glycoprotein)
- FLNC (filamin C)
- RHCG (Rh family C glycoprotein)
- SPTBN4 (spectrin beta, non-erythrocytic 4)
- SLC4A1 (solute carrier family 4 member 1 (Diego blood group))
- SPTBN1 (spectrin beta, non-erythrocytic 1)
- PLEC (plectin)
- KCTD6 (potassium channel tetramerization domain containing 6)
- KCNQ2 (potassium voltage-gated channel subfamily Q member 2)
